microRNA set: Clock
Species: Mus musculus
Database: miEAA, miRTarBase mature

microRNAs (5):
mmu-miR-19b-3p, mmu-miR-9-5p, mmu-miR-425-5p, mmu-miR-324-3p, mmu-miR-15a-5p
